Organism: Homo sapiens
Source: Alliance of Genome Resources disease annotations
Evidence codes: IAGP association of genotype and phenotype; IEA electronic annotation; IEP expression pattern

Associated genes (2):
- MYC (MYC proto-oncogene, bHLH transcription factor): marker, IEP PMID:19346236
- PKD1 (polycystin 1, transient receptor potential channel interacting): implicated, IAGP | implicated via orthology, IEA based on Pkd1 (Mmu)

Disease: polycystic kidney disease 1
A autosomal dominant polycystic kidney disease that has material basis in autosomal dominant inheritance of mutation in the PKD1 gene on chromosome 16p13.3.
Identifier: DOID:0110858
Synonyms: adult polycystic kidney disease type 1; adult polycystic kidney disease, type I; APKD1; PKD1; polycystic kidney disease type 1; polycystic kidney type 1, autosomal dominant disease
Parent terms: is a autosomal dominant polycystic kidney disease
